# CMLT1

Organism: Homo sapiens
Source: Harmonizome dataset CCLE Cell Line Gene Expression Profiles
Set type: cell line
Association: gene-cell line associations by differential expression of gene across cell lines
Measurement: gene expression by microarray

disease: leukemia, T cell (Cell Line Ontology, CLO_0002527)

High expression (621):
ENPEP, ITK, TBC1D22B, UGP2, FLT3LG, SEC31B, CYMP, MIR646HG, RNF44, SH2D1A, N4BP2, PIK3R5, FOXB1, PLEKHM1, CEACAM21, CRTC3, SLTM, JARID2, RDH10, RASA3, TMPRSS3, PRMT7, HEMK1, DISP3, DGKA,
SP140L, TOX, GAB2, RMND5A, RHOH, GPR174, SLC7A3, LOC728084, UBASH3A, TMEM217, GZMM, SPNS3, DOCK3, ELOVL4, LCK, DEF6, MAP2K5, PELI2, ACSF3, PTEN, PPP6R2, ARHGAP15, POC1B, CISH, SLIT1,
UPRT, LAIR2, INPP5K, CASC15, CARF, ZNF423, LOC643201, GNA15, FHIT, ERVFRD-1, LNPK, LTB, JAKMIP1, MFHAS1, TBC1D10C, KCNJ11, ANAPC16, CHST11, PAK2, ZKSCAN2, DBIL5P2, EPC1, ACAP1, FYN, SMPD3,
SALL3, ABCC8, CBX4, KIR3DL2, LOC100506047, LPAL2, RPRM, ATXN7L1, CYP2U1, ZNF862, RAB39B, EDEM1, UBE2D3, LRRC28, KDM4B, NEMP2, UNC45B, SLCO3A1, PDE3B, STK33, ARHGAP4, PPIL3, LAIR1, CASTOR1, TMIGD2,
CORO1B, PITPNA, PVRIG, ZBED4, SIRPG, SIAH1, KIR3DL1, CA6, SLA2, NTNG2, PDE4A, PPP1R1C, PRKD2, C3orf18, LOC100505920, SKAP1, GRK3, CYSLTR1, RNF166, PAFAH2, SOCS1, EPHB6, MTCL1, ICOS, SP4,
TTC32, CD5, SASH3, LOC645321, LOC100130219, CYP4V2, ANKRD34C, LOC100506844, ADA2, P2RY10, HUWE1, P2RY8, BOLL, SLCO6A1, YPEL4, PSMA3-AS1, SRSF5, TTC16, SBF1, LIN28B, TAS2R14, CCDC152, MSL2, ZSCAN29, SEPTIN6,
RGL4, SSBP3, ZNF275, OLAH, AMELX, CD8A, TSKS, BDH2, TRAC, TRBV7-8, MYB, KDM6B, DENND10P1, ARF2P, RAB11FIP1, IL2RG, N4BP2L2-IT2, CPSF6, STAT4, PRKCH, LOC100506124, TM6SF1, CLEC4G, TATDN3, FAM13A-AS1,
LINC00852, PRKCQ, GABRB2, SLC44A5, IKZF4, CXorf58, HACE1, MCF2L2, GZMK, PIK3R1, PTPRM, PPM1M, SEPTIN1, WDR64, CASP2, AKNA, S1PR4, APLNR, PDE4D, LINC01590, CGGBP1, RNF125, DUSP6, MROH8, MGAT4A,
LINC02210, EPM2A, GP5, CYP2R1, KLHL3, IL32, LOC284561, CRYGN, RGS16, CD6, RAB40A, GZMA, CACNB2, ZSCAN25, SLCO1A2, PNMA2, COX7A2L, CCDC28B, C22orf46P, TMEM198B, CFAP44, NINL, LDLRAD4, CLHC1, SEMA4D,
LRIG2, CHMP7, GRAMD1A, TXLNA, XIST, CCDC7, WDR83, KIF21B, DENND1C, RASSF8, PTP4A2, CSRNP2, CD300C, AEBP1, GPBP1L1, ZNF286A, MAL, SLC35F3, C3orf62, CXorf65, TFDP2, APOL6, RMI2, ARHGAP30, RORB,
XCL1, HS3ST4, PTGER4, PIM1, CFAP20, PTPRCAP, RETN, HELZ, PITPNM2, NLRC3, ZNF548, ZBED3, BRD3, CLEC16A, MAP1LC3B, STK17B, SF1, TMEM71, FBXW7, CLUHP3, SPOCK2, TDRD5, CELF5, MYOM2, CYSLTR2,
OGN, LOC100507600, PRF1, C8orf44, SYTL1, ZAP70, PRKCE, KPNA5, LYG1, FBXO25, NICN1, A1BG, ITGA4, CEPT1, NUDT10, RGS14, ITIH4, DPP4, SIT1, TLR9, RLN1, C4orf33, LRRTM2, PPP2R3B, NRROS,
MAPKAPK5-AS1, ZNF22-AS1, ARL4C, MYO1G, TRDMT1, ABCD4, ATP2A3, ARSG, PSD4, CCND3, IER2, DHFR2, MDFIC, SHMT2, XYLT1, MLLT6, EIF2S3, UBE2D2, RASA2, ARHGAP19-SLIT1, CCDC28A, ASB12, LINC01550, KLHDC1, KLKB1,
SRPK2, CEP128, MGC16142, POLR2J4, RBMX, TRBC2, CHST2, CAGE1, ZNF75D, TREML2, UBALD2, HDAC4, TERF1, TMC8, ITGB2, REXO4, PLCH1, SMIM8, SLC35F4, C12orf57, MRFAP1L1, ATXN7, CD3D, CHTOP, PROX1-AS1,
RAPGEF1, TRAT1, GPR158, DENND6A, SRSF6, TCF7, RP9P, AFF2, CFAP20DC, SSBP2, CEP135, DNMT3A, PTPN7, GRK6, IKZF2, LOC729296, KLHL28, ZNF445, DENND1B, GABRG2, SENP7, NFATC3, CD69, PIK3R6, RACK1,
RAB37, PARVG, CD3E, GPR34, BCL11B, SOCS7, CNOT6L, MOAP1, CREM, LRCH4, CYFIP2, SLC25A42, TIGD4, MLLT3, NDST2, OGT, XPNPEP2, TRAF3IP3, MTMR1, LOC100506403, FOXP4, ADAMTS17, RFX4, SNTG2, RAB8B,
ANKRD55, TEX10, ZC3HAV1, TSHR, RBM33, GRK4, GPR65, YTHDC2, FAT4, NCR3, FLJ38379, LSM4, TMC6, NR2C2, ATF5, PPP1R18, DOK2, LRRC70, SNX20, CEP85L, CCDC91, PBRM1, RASSF5, SEPTIN9, CLINT1,
CCDC136, STN1, LEPROTL1, PPP1R16B, NRN1, CBFB, ASIC1, PER1, WDR82, BACH2, KANSL3, ATAD2B, MAZ, ZMAT1, NDST3, CBFA2T3, BTG1, ADAM3A, RASAL3, USP44, SH3BP2, SPMIP10, FBXW4P1, GNB1L, MALRD1,
CES4A, KLF12, BTNL9, FNBP1, MYH3, KIR2DS4, MTO1, ZEB1-AS1, TNRC6B, TRIB3, ST8SIA4, IL16, SCAI, RAD54L2, LCP2, TUT4, BCL2, GIMAP1, CD1A, DEUP1, ADARB1, RAB11FIP2, WDR86, TAFA2, TEX19,
LINC00342, ARHGAP45, TSGA10, FLT1, LINC00323, TAF9B, SAP30L, ABL1, NUCB2, RAB5A, ANKRD7, LOC100506606, DRAM2, ITM2A, CATSPERB, LOC100130503, TMEM268, IRGM, LOC100507250, ERCC6L2-AS1, LOC646214, STK16, UTRN, TNFAIP8, OR8B2,
NHERF1, UCP1, FAM182B, SP110, RTL6, GNG3, SLC43A2, ANKZF1, SREK1IP1, LINC00324, KANSL1, TNFSF8, LY9, DNAJC18, CDKN2D, HMG20A, MACF1, LOC100505501, ACP1, KCTD18, ZRSR2, IL4R, SYF2, RIC8B, SMAD6,
DIS3L, DPH5, OBSCN, TESPA1, PLXDC1, CTDP1, PRKACB, HYCC2, GRAP2, MARCHF9, NCOR1, PRKX, TMEM272, ZXDC, TNRC6C, MYSM1, GNL1, CCDC88C, IL2RA, RCSD1, LOC100131564, DCP2, LIMD2, NCOA5, CEP19,
ZNF251, C9orf85, NEK9, ABCG1, UBE2I, PLCG1, MGC12916, DBH-AS1, KCTD19, ZBTB1, LOC100128288, CD7, FAM107B, EIF3A, PBXIP1, STAU2, RAG1, ASCC1, USP20, ZNF18, VTI1A, CD96, SAMD13, PRRC2B, EVL,
GYPC, TMEM232, CDC42SE2, R3HDM1, DARS1, SNHG1, H1-10, RBM26-AS1, IL23A, MAPRE2, CRYBB2P1, OARD1, MAGEL2, WAC, CCNI, SLC5A12, FBXO11, ZNF276, OGA, PCCA, CD3G, LAX1, PREX1, ZNRF1, ADTRP,
CELF6, LAMB4, SMIM24, HNRNPH1, ZNF711, ABTB3, COPB1, CEP57, CD4, GIMAP7, SCARNA17, RAG2, GPR146, RERE, BUB3, TRPC4AP, TNKS2, BRD1, SLFN11, TLE3, LRP1B

Low expression (510):
LINC00615, AMHR2, CFAP299, VENTX, LIMS1, APOD, LINC00184, EMC2, WNT6, LOC400099, CHRNB4, CDH15, KLK9, MSH2, MS4A8, NEUROD6, ANAPC11, TSSK1B, RYR3, ZBTB7B, PAFAH1B2, DHX32, MYH6, LOC100507384, TREH,
OR5L2, NECTIN1, NLN, LOC100507311, LINC00589, CCL8, KRT31, SHROOM4, NOS1AP, UGDH, SPATA45, WFDC2, GOLIM4, EI24, ADCY6, TK1, SVOP, POU3F1, HAGHL, OR10H3, CARD14, ELN, CEP164, AVPR1B, UAP1,
PSORS1C2, TBK1, UVRAG-DT, DDR2, NPB, TUBB4B, SNORA71B, PSEN2, NYX, UEVLD, BCAR1, ISL1, ARPIN, ACAT1, PTH1R, MAS1, LOC100506813, CD209, GSX2, BCR, ZBTB47, SLC30A2, VWA5B2, ZBTB38, NMUR2,
CARMIL1, ATL3, SLC31A1, C11orf86, PRKCG, PRKAR2A, LOC100506406, SPTSSA, SH3RF1, NEUROG1, CFAP45, RNF26, BCL2L2, REXO6P, NANS, CLCC1, LRRC73, NT5DC3, OR6W1P, TBR1, BMP7, NAGLU, TBC1D12, UFSP1, ASPH,
WFDC1, MYOM1, PADI2, CCDC24, COPS7A, GPHA2, VPS37C, LOC100505774, PHKG1, MORN4, TMEM141, SETD9, DERA, ADRA2A, ADGRA3, CMA1, MGST3, SC5D, POMC, CYP51A1, KRT33B, TSPO, H1-7, MXRA8, ZPBP,
HOXA11, C16orf89, HEATR5A, PRSS37, OVOL3, CA1, FOXN1, MGAT3, HSP90B1, EFNA2, NFS1, MICAL3, NUDT16, FZD9, WFDC9, REM1, CEACAM5, KLHL2, TCF15, AURKAIP1, B4GALT2, ZDHHC14, VPREB3, SCN5A, LRRC55,
EPHX1, FCGR2B, ECPAS, USP28, LOC100505478, SRPRA, RPE, PEX11G, FITM2, GLRX2, KCNQ4, PRELID2, NSDHL, GOT1L1, ZNF524, CTRC, ARHGEF12, CSH1, ENTPD3, LRRC49, HOXC8, GNRH2, ITGA9, LCE1B, TUBG1,
TMEM174, PDIA6, EPHB4, KCNJ5, ALDH3A2, VCP, TLCD1, ATP6V1B1, LRRC59, RHEX, CCL13, ASL, ASIC4, PEA15, C17orf58, GALE, FLJ20712, NPHP3, CSE1L, DPAGT1, SCGB1C1, FIGN, TRAPPC4, DHRS12, BARHL1,
DNAJB8-AS1, HPX, HSPB2, CLDN8, DCPS, ACVRL1, BCL9L, COQ2, FAM107A, CLRN1-AS1, LEKR1, PRCD, PTGDS, PHLDB1, SLC2A4RG, CMTM4, TNS3, EBNA1BP2, TRAV12-2, JPH2, CST13P, TRIM51, NXPH3, DNAJC5G, SLC44A1,
SLC22A9, ZNF334, SPMAP2, ABCD1, SWAP70, ITIH2, PRRX2, PSMB5, NPPA, OR1J2, CAPN2, AKAP19, KCNN2, ACAD9, PTPRH, CR1, MORN2, TPPP3, TTC12, SEZ6L, KCNB2, NEK11, GAB1, SYNGR3, CDC42BPA,
VPS37B, ARPC1A, FLVCR1, IL22, LOC643072, REG1CP, KLK13, C15orf32, GRINA, KLHDC7A, RUSC1, CLTC, MCHR1, FCHO2, WDSUB1, TGM5, SLC6A4, LOC100506470, SRARP, MT4, AKNAD1, TEAD4, CTRB2, CDC42BPB, MIRLET7BHG,
FRMD5, MIR3936HG, FOXP3, TMCC2, KCNN1, PLEKHG3, ANKRD29, CILP2, REXO2, COPRS, ZNF155, STGC3, IFT57, ITIH6, CXCL17, SNX8, LHFPL3, ADAMTSL4, PPY2P, REN, ZNF619, LZTFL1, SHC1, TMEM192, DDAH1,
COL21A1, KRTAP3-1, AP2S1, HCK, KIF16B, SOCS6, CD207, LOC100271832, PRODH2, LINC00317, OCA2, CTSV, LOC100507534, CYP4F12, SULT1C4, KREMEN1, MGST2, CPLX3, EMILIN3, FHIP1A, VPS11, HRH4, ISLR2, MEIS3, PAK4,
LINC00308, DRC11, NANOS2, ZNF541, HBE1, C3P1, ANKRD45, PPY, CDC14B, PLA2G2A, CXCL10, CHRNB2, PER3, PPP1R13B, IQSEC2, ARHGAP36, BMP8A, SLC25A13, ADAM5, WDR88, NKX3-1, LRTM2, DLX3, TTC9B, TRAV30,
PGK2, DNAH9, CHST8, VRK2, ATP10D, ZDHHC21, ACCS, CAMTA1, AP1S3, ACOT9, ZSCAN9, SQSTM1, THRSP, STBD1, GRP, ANO7, FBP1, SDHD, MBD3L1, CIRBP-AS1, DTX1, MAGIX, LINC03122, TRPM4, NPHP1,
TNNI2, GET3, SCUBE3, CD180, DNAI2, NOX5, SACK1D, MT1M, FBXL19-AS1, CLEC10A, ADGRE3, ZW10, DPCD, SPECC1, MAST2, ZNF697, SLC22A6, TUBA1C, COX4I2, HMBS, CHLSN, CBLL2, HAPLN4, MLXIPL, RBBP8NL,
KRT27, FTHL17, CGA, FBXO2, TAT, SPRY2, LINC00330, TMEM51, ENTPD7, PKP1, KRT25, SSR3, FFAR1, TPI1, INPP5J, PSMG1, DOK6, CETN2, ALX4, FNDC3B, RBP5, SPIN3, CYB561, ZBTB46, C1GALT1C1,
RAX, OR2B2, PVR, TMEM132A, MMP12, TRIM78P, MLH3, GGH, SKAP2, MTX3, SLC66A1, DOCK9, PDIA4, BMX, TMEM150A, RRP12, DAG1, MPP3, OR1I1, PPP1R3F, TMEM218, ZNF154, TGM4, LOC284933, APOC3,
CASP4, TPSG1, SLC22A4, NDUFB7, ZNF57, DLEC1, TMPRSS15, INPP5F, CCNJL, IGSF21, LOC100506122, P4HA2, CTDSPL, PUS7, FLVCR1-DT, ATP5MC1, ADAM15, DUSP3, ARL1, NUAK2, LOC100506368, NR2F1, GLIPR1L1, SIGLEC17P, C22orf23,
RIPK2, RABL6, INSRR, SLC46A1, HOTTIP, SBSN, HOXA2, FKBP5, BPIFB4, IL13RA1, CUL5, DNAH2, CTPS2, SIX6, AK1, LPAR3, HTR7P1, COA7, ART5, EDF1, SPART-AS1, ZNF662, SPR, ZNF503-AS1, CDC42EP4,
TP53TG5, AGTR1, POGLUT3, HBM, IL1RN, CMTM7, ZNF295-AS1, ALDH7A1, PLCD4, ATP6V1D
